Organism: Homo sapiens
Source: Harmonizome dataset Pathway Commons Protein-Protein Interactions
Set type: interacting protein
Association: protein-protein associations from low-throughput or high-throughput protein-protein interaction data
Measurement: association by data aggregation

Genes (2194):
A1CF, AAK1, AAMP, AARS1, ABAT, ABCC5, ABCD3, ABCE1, ABCF1, ABL1, ABLIM1, ABLIM3, ABT1, ACAA1, ACACA, ACACB, ACAD11, ACAD9, ACAT1, ACIN1, ACLY, ACO2, ACOT8, ACOT9, ACOX1,
ACP1, ACSL5, ACSM2B, ACSM3, ACTA1, ACTA2, ACTB, ACTBL2, ACTC1, ACTG1, ACTG2, ACTL6A, ACTN1, ACTN3, ACTN4, ACTR1A, ACTR1B, ACTR2, ACTR3, ADAMTSL4, ADAR, ADD1, ADD3, AFDN, AFG3L2,
AGBL1, AGL, AGO1, AGO2, AGO3, AGRN, AHNAK, AHSA1, AIFM1, AIMP1, AIMP2, AK2, AKAP1, AKAP8, AKAP9, AKR7A2, ALB, ALDH18A1, ALDH3A2, ALDH8A1, ALDOA, ALDOC, ALKBH2, ALKBH5, ALYREF,
ANAPC10, ANAPC5, ANK2, ANKFY1, ANKHD1, ANKRD17, ANKRD30B, ANP32A, ANP32B, ANXA1, ANXA2, ANXA6, AP1G2, AP2A1, AP2B1, AP2M1, AP2S1, AP3B1, AP3D1, APC2, APEX1, API5, APLF, APOB, APOBEC3C,
APOE, APP, APRT, APTX, AQR, ARCN1, ARF1, ARF5, ARFGEF2, ARG1, ARHGAP1, ARHGEF2, ARHGEF4, ARID3A, ARID3B, ARL1, ARL2, ARL8B, ARNT, ARPC1A, ARPC2, ARPC3, ARPC4, ARPC5, ARRB1,
ASAH1, ASB2, ASCC2, ASCC3, ASF1A, ASF1B, ASH2L, ASNS, ASPH, ATAD3A, ATAD3C, ATF2, ATG16L1, ATG2A, ATG3, ATG4B, ATG7, ATIC, ATP2A2, ATP5F1A, ATP5F1B, ATP5F1C, ATP5F1D, ATP5ME, ATP5PB,
ATP5PD, ATP5PO, ATP6V1G2, ATXN2L, AUH, AURKA, AURKB, AZGP1, AZI2, AZU1, BACH1, BAG2, BAIAP2L1, BANF1, BAZ1A, BCAP31, BCAS2, BCL2L2-PABPN1, BCL7C, BCLAF1, BEND4, BET1, BICD1, BLVRB, BMP2K,
BMS1, BOLA2, BPIFC, BRD8, BRIX1, BUB3, BUD23, BUD31, BYSL, BZW1, C18orf32, C19orf53, C1orf35, C1QBP, C8orf33, CACYBP, CAD, CALCOCO2, CALD1, CALM1, CALML5, CALR, CAMK1D, CAMK2D, CAMK2G,
CAMKK2, CAMSAP3, CAND1, CANX, CAPN1, CAPNS1, CAPRIN1, CAPZA1, CAPZB, CARM1, CASC3, CAT, CAVIN1, CAVIN3, CBL, CBLB, CBR1, CBX3, CBX5, CCAR1, CCDC106, CCDC124, CCDC59, CCDC86, CCDC88C,
CCDC9, CCM2L, CCNT1, CCT2, CCT3, CCT4, CCT5, CCT6A, CCT7, CCT8, CD2AP, CD59, CDC16, CDC23, CDC37, CDC40, CDC42, CDC5L, CDC73, CDCA4, CDH1, CDK1, CDK2, CDK2AP1, CDK3,
CDK5, CDKN2AIP, CDSN, CELF1, CELF2, CENPV, CEP250, CEP55, CEP57, CEP76, CFAP410, CFL1, CFL2, CGGBP1, CGN, CHAF1A, CHCHD1, CHCHD2, CHCHD2P9, CHCHD3, CHD3, CHD4, CHERP, CHLSN, CHM,
CHMP2A, CHMP4B, CHTF18, CHTOP, CHUK, CIRBP, CKAP4, CKAP5, CKB, CLASP1, CLASP2, CLCF1, CLIC1, CLPB, CLTA, CLTC, CLTCL1, CMAS, CMSS1, CMYA5, CNBP, CNDP2, CNN1, CNOT1, CNOT12,
CNP, CNTRL, COA5, COASY, COBLL1, COIL, COL17A1, COL1A1, COL8A1, COLGALT1, COPA, COPB1, COPB2, COPE, COPG1, COPG2, COPS5, COPS6, COQ8A, CORO1B, CORO1C, COX5B, COX6C, CPSF1, CPSF2,
CPSF3, CPSF6, CPSF7, CPT1A, CRCP, CRKL, CRNKL1, CRYBG1, CRYZ, CS, CSDE1, CSE1L, CSNK1A1, CSNK2A1, CSNK2A2, CSNK2B, CSTA, CSTF1, CSTF2, CSTF3, CTCF, CTNNB1, CTNND1, CTPS1, CTSA,
CTSD, CTSG, CTSH, CTTN, CUL1, CUL2, CUL3, CUL4A, CUL4B, CUL5, CWC15, CWC22, CWC27, CWF19L1, CWF19L2, CYCS, CYFIP1, CYFIP2, DAGLB, DAP3, DAPK3, DARS1, DARS2, DAZAP1, DBN1,
DBR1, DBT, DCAF1, DCD, DCPH1, DCXR, DDA1, DDB1, DDB2, DDOST, DDR1, DDRGK1, DDX1, DDX17, DDX18, DDX20, DDX21, DDX23, DDX24, DDX27, DDX28, DDX39A, DDX39B, DDX3X, DDX3Y,
DDX41, DDX42, DDX46, DDX47, DDX5, DDX50, DDX54, DDX55, DDX56, DDX6, DECR1, DECR2, DES, DGAT2L7P, DHCR24, DHRS2, DHX15, DHX16, DHX29, DHX30, DHX36, DHX37, DHX38, DHX57, DHX8,
DHX9, DIAPH1, DIMT1, DIS3, DIS3L2, DKC1, DLAT, DLD, DLG5, DLGAP4, DLST, DNAH1, DNAJA1, DNAJA2, DNAJC10, DNAJC13, DNAJC7, DNAJC9, DNM1L, DNM2, DNMT1, DNTTIP1, DOK1, DOK6, DOK7,
DPF2, DPM3, DPY30, DR1, DRAP1, DRG1, DSC1, DSG1, DSG4, DSP, DST, DTD1, DTYMK, DUS3L, DUSP10, DUT, DYNC1H1, DYNC1I2, DYNC1LI1, DYNC1LI2, DYNC2H1, DYNLL1, DYNLL2, EBNA1BP2, ECH1,
ECPAS, EDC4, EEA1, EED, EEF1A1, EEF1A1P5, EEF1A2, EEF1B2, EEF1D, EEF1E1, EEF1G, EEF2, EFTUD2, EGFR, EHHADH, EIF1AX, EIF1B, EIF2A, EIF2AK2, EIF2B4, EIF2S1, EIF2S2, EIF2S3, EIF3A, EIF3B,
EIF3C, EIF3CL, EIF3D, EIF3E, EIF3F, EIF3G, EIF3H, EIF3I, EIF3K, EIF3L, EIF3M, EIF4A1, EIF4A3, EIF4B, EIF4E, EIF4EBP1, EIF4EBP3, EIF4ENIF1, EIF4G1, EIF4G2, EIF4G3, EIF4H, EIF5, EIF5B, ELAVL1,
ELF1, EMD, EMG1, EML4, ENO1, ENO2, EPB41, EPB41L1, EPB41L2, EPB41L5, EPN1, EPPK1, EPRS1, EPS15, EPS15L1, ERCC4, ERH, ERI1, ERLIN1, ESD, ESF1, ESR1, ESR2, ESRP2, ESS2,
ESYT1, ESYT2, ETF1, ETFA, EWSR1, EXOSC1, EXOSC10, EXOSC2, EXOSC3, EXOSC4, EXOSC5, EXOSC6, EXOSC7, EXOSC8, EXOSC9, EZR, FAF1, FAM120A, FAM151B, FAR1, FARP1, FARSA, FARSB, FASN, FASTKD2,
FAU, FBL, FBXO22, FCF1, FEN1, FER, FERMT2, FERMT3, FGFBP1, FHOD1, FIP1L1, FIS1, FKBP1A, FKBP4, FLG, FLG2, FLII, FLNA, FLNB, FLNC, FLOT1, FLYWCH1, FMR1, FN1, FNTA,
FOS, FOXK1, FOXK2, FSCN1, FTO, FTSJ1, FTSJ3, FUBP1, FUBP3, FUS, FXR1, FXR2, FYTTD1, G3BP1, G3BP2, G6PD, GABARAP, GABARAPL2, GAK, GALK1, GANAB, GAPDH, GAR1, GARS1, GART,
GATAD2A, GCC2, GCN1, GDF15, GEMIN2, GEMIN4, GEMIN5, GFAP, GH1, GIGYF1, GIPC1, GLRX3, GLUD1, GM2A, GMFB, GMPS, GNAI3, GNB1L, GNB3, GNL2, GNL3, GNL3L, GOLGA2, GOLGA3, GOLGA4,
GOLGA7, GOLGB1, GOT1, GP1BB, GPATCH4, GPC4, GPC6, GPI, GPKOW, GPRC5A, GRB2, GRB7, GRPEL1, GRSF1, GRWD1, GSK3A, GSK3B, GSN, GSPT1, GSTK1, GSTM1, GSTM3, GSTP1, GTF2B, GTF2E1,
GTF2E2, GTF2I, GTF3C1, GTF3C2, GTF3C3, GTF3C4, GTF3C5, GTPBP1, GTPBP10, GTPBP4, GTSE1, GUCY2F, GUF1, GVINP1, GYS1, H1-0, H1-1, H1-10, H1-2, H1-3, H1-4, H1-5, H2AC1, H2AC12, H2AC13,
H2AC14, H2AC19, H2AC20, H2AC25, H2AC4, H2AC6, H2AC7, H2AJ, H2AX, H2BC1, H2BC11, H2BC12, H2BC12L, H2BC13, H2BC14, H2BC15, H2BC17, H2BC18, H2BC21, H2BC26, H2BC3, H2BC5, H2BC7, H2BC9, H3-3A,
H3-4, H3C15, H3C2, H4C6, HACD3, HADHA, HADHB, HARS1, HARS2, HBA2, HBE1, HBG1, HBG2, HBZ, HCFC1, HCFC2, HDAC1, HDAC2, HDAC5, HDAC6, HDGF, HDHD5, HDLBP, HEATR1, HEATR4,
HEBP1, HEBP2, HELLS, HEXIM1, HEXIM2, HEY1, HIKESHI, HIP1, HIP1R, HK1, HK2, HKDC1, HMGA1, HMGA2, HMGB1, HMGB2, HMGB3, HMMR, HNF1A, HNF4A, HNRNPA0, HNRNPA1, HNRNPA2B1, HNRNPA3, HNRNPAB,
HNRNPC, HNRNPCL1, HNRNPD, HNRNPDL, HNRNPF, HNRNPH1, HNRNPH2, HNRNPH3, HNRNPK, HNRNPL, HNRNPLL, HNRNPM, HNRNPR, HNRNPU, HNRNPUL1, HNRNPUL2, HOXA9, HOXB9, HOXC8, HOXC9, HP1BP3, HPSE, HR, HRNR, HS2ST1,
HSCB, HSD17B10, HSD17B4, HSD17B8, HSDL2, HSP90AA1, HSP90AA2P, HSP90AB1, HSP90B1, HSPA1B, HSPA1L, HSPA2, HSPA4, HSPA4L, HSPA5, HSPA6, HSPA7, HSPA8, HSPA9, HSPB1, HSPD1, HSPE1, HSPH1, HTATSF1, HTR7,
HTRA1, HUWE1, HYOU1, IARS1, IDH1, IDH2, IDS, IER3IP1, IFI16, IGF2BP1, IGF2BP2, IGF2BP3, IGF2R, IGHA1, IGHG1, IGKC, IK, IKBKB, IKBKE, IKBKG, IL25, ILF2, ILF3, IMMT, IMP3,
IMPDH2, INPP4B, INPPL1, INTS10, INTS13, INTS14, INTS15, INTS3, IPO5, IPO7, IQGAP1, IQGAP3, IRGQ, IRS4, ISG20L2, IST1, ISY1, ITCH, ITGA4, ITGA5, ITGB4, ITPR3, ITSN2, JUN, JUP,
KANK2, KARS1, KATNAL2, KCNAB1, KCNAB2, KCTD12, KDM1A, KEAP1, KHDRBS1, KHSRP, KIDINS220, KIF2A, KIF2C, KIFC1, KLB, KLF16, KMT5C, KPNA2, KPNB1, KRI1, KRT1, KRT10, KRT13, KRT14, KRT15,
KRT16, KRT17, KRT18, KRT19, KRT2, KRT24, KRT3, KRT31, KRT32, KRT33B, KRT35, KRT4, KRT5, KRT6A, KRT6B, KRT6C, KRT7, KRT71, KRT73, KRT75, KRT76, KRT77, KRT78, KRT8, KRT80,
KRT81, KRT82, KRT85, KRT9, KTN1, KYAT3, KYNU, LACTB, LAD1, LAMA5, LAMB1, LAMB2, LANCL1, LARP1, LARP1B, LARP4, LARP4B, LARS1, LAS1L, LBR, LDHA, LDHAL6A, LDHB, LENG1, LGALS1,
LGALS3BP, LIG3, LIMA1, LIN28B, LIN7A, LIN7C, LLGL2, LLPH, LMNA, LMNB1, LMO7, LONP1, LRPPRC, LRRC1, LRRC15, LRRC47, LRRC59, LRRFIP2, LRRK2, LSG1, LSM1, LSM12, LSM14A, LSM14B, LSM2,
LSM3, LSM4, LSM6, LSM7, LUC7L, LUC7L2, LUC7L3, LUZP1, LYAR, LYPLA1, LYPLA2, LYZ, MACF1, MACROD1, MACROH2A1, MAGEB2, MAGED2, MAGOH, MAGOHB, MAGT1, MAMDC2, MAP1B, MAP1S, MAP3K1, MAP3K11,
MAP3K14, MAP4, MAP4K4, MAP7, MAP7D2, MAPK1, MAPK14, MAPK8, MAPRE1, MARCKS, MARCKSL1, MARK1, MARK2, MARK3, MARK4, MARS1, MATR3, MAZ, MBL2, MBNL1, MCCC1, MCCC2, MCM2, MCM3, MCM4,
MCM5, MCM7, MDH2, MDN1, ME2, MED1, MED12, MED13, MED14, MED16, MED17, MED23, MED24, MED27, MED30, MED4, MED8, MELK, MEMO1, MET, METTL1, METTL16, METTL17, MFAP4, MGME1,
MGMT, MICU1, MICU2, MIDEAS, MIF, MKI67, MLEC, MLLT1, MMS19, MNDA, MOGS, MORF4L2, MOV10, MPG, MPHOSPH10, MPO, MPP2, MPRIP, MRE11, MRM1, MRPL1, MRPL11, MRPL12, MRPL13, MRPL15,
MRPL16, MRPL17, MRPL18, MRPL19, MRPL2, MRPL20, MRPL22, MRPL23, MRPL27, MRPL3, MRPL37, MRPL38, MRPL40, MRPL41, MRPL43, MRPL44, MRPL45, MRPL48, MRPL49, MRPL53, MRPL9, MRPS11, MRPS12, MRPS14, MRPS15,
MRPS16, MRPS17, MRPS18B, MRPS18C, MRPS2, MRPS21, MRPS22, MRPS23, MRPS26, MRPS27, MRPS28, MRPS31, MRPS34, MRPS35, MRPS5, MRPS6, MRPS7, MRPS9, MRTO4, MSANTD4, MSH2, MSH3, MSH5, MSH6, MSI2,
MSX1, MTA2, MTDH, MTFMT, MTHFD1, MTHFD1L, MTHFD2, MTPN, MTREX, MVP, MYBBP1A, MYH10, MYH13, MYH14, MYH4, MYH7, MYH7B, MYH9, MYL1, MYL12A, MYL6, MYLK2, MYO18A, MYO1A, MYO1B,
MYO1C, MYO1D, MYO3B, MYO6, MZT2B, NAA15, NAA38, NACA, NAE1, NAP1L1, NAP1L4, NAPA, NARS1, NARS2, NASP, NAT1, NAT10, NBPF8, NBR1, NCAPD3, NCBP1, NCBP2, NCLN, NCOA3, NCOR1,
NCSTN, NDN, NDUFA2, NDUFB4, NDUFS1, NDUFS3, NEBL, NEDD4, NEDD8, NEFH, NEFM, NEK9, NELFA, NELFB, NELFCD, NELFE, NEXN, NFAT5, NFATC2IP, NFIA, NFKB1, NFKB2, NHERF1, NIF3L1, NIP7,
NIPSNAP1, NIPSNAP2, NISCH, NKRF, NME1, NME2, NME4, NMT1, NOA1, NOB1, NOC2L, NOC3L, NOC4L, NOL7, NOLC1, NOM1, NOMO2, NONO, NOP14, NOP16, NOP2, NOP53, NOP56, NOP58, NOP9,
NPEPPS, NPLOC4, NPM1, NQO1, NQO2, NRIP1, NSDHL, NSRP1, NSUN2, NSUN4, NTPCR, NUAK1, NUCLEOLIN, NUDC, NUDT1, NUDT16, NUDT21, NUFIP2, NUMA1, NUP107, NUP133, NUP155, NUP160, NUP188, NUP205,
NUP210, NUP214, NUP50, NUP88, NUP93, NUSAP1, NXF1, OBSL1, OFD1, OGDH, OGT, OPA1, OTUB1, OXSR1, P4HB, PABPC1, PABPC1L, PABPC3, PABPC4, PABPC5, PABPN1, PACS1, PAFAH1B3, PAICS, PAIP1,
PAIP2, PAN2, PARN, PARP1, PARP2, PATL1, PATZ1, PAWR, PBRM1, PBXIP1, PC, PCBP1, PCBP2, PCBP3, PCCA, PCCB, PCK2, PCM1, PCMT1, PCNA, PDCD10, PDCD6, PDCD6IP, PDCD7, PDF,
PDHA1, PDHB, PDIA3, PDIA4, PDIA6, PDLIM7, PDPK1, PDXK, PEBP1, PECR, PEG10, PEG3, PELP1, PES1, PFDN2, PFKL, PFKP, PFN1, PFN2, PGAM5, PGD, PGGT1B, PGK1, PGM2, PGM3,
PHB1, PHB2, PHF3, PHF5A, PHGDH, PHLDB2, PI4KA, PIAS1, PIAS2, PICALM, PIGK, PIK3CA, PIK3CB, PIK3R1, PIK3R2, PIK3R3, PIK3R4, PIM1, PIN1, PINX1, PIP, PIP4K2A, PKLR, PKM, PKN1,
PKN2, PKP1, PKP3, PLA2G7, PLCB3, PLCD3, PLEC, PLK1, PLOD1, PLOD3, PLRG1, PLS3, PMVK, PNKP, PNN, PNO1, PNP, PNPLA6, POLB, POLD1, POLD2, POLD3, POLDIP2, POLDIP3, POLG,
POLG2, POLR1A, POLR1C, POLR1D, POLR1E, POLR1G, POLR2A, POLR2B, POLR2C, POLR2D, POLR2E, POLR2H, POLR2I, POLR3A, POLR3B, POLR3C, POLR3D, POLR3E, POLR3F, POLR3H, POLRMT, POM121, POP1, POP4, POP5,
POTEE, POTEF, POU2F1, PPA1, PPIA, PPID, PPIE, PPIG, PPIH, PPIL1, PPIL4, PPL, PPP1CA, PPP1CB, PPP1CC, PPP1R10, PPP1R12A, PPP1R9B, PPP2CA, PPP2CB, PPP2R1A, PPP2R1B, PPP2R2B, PPP2R2D, PPP3CA,
PPP3CB, PPP4C, PPP6R3, PPRC1, PPT1, PRC1, PRDX1, PRDX2, PRDX3, PRDX4, PRDX6, PREPL, PRKAA1, PRKAA2, PRKAB1, PRKAB2, PRKACA, PRKAG1, PRKAG2, PRKAR2A, PRKCA, PRKCD, PRKCI, PRKCSH, PRKDC,
PRKRA, PRMT1, PRMT5, PROSER2, PRP4K, PRPF19, PRPF3, PRPF31, PRPF38B, PRPF4, PRPF40A, PRPF6, PRPF8, PRPH, PRRC2A, PRRC2C, PRSS1, PRXL2A, PSD4, PSIP1, PSMA1, PSMA2, PSMA4, PSMA5, PSMA6,
PSMA7, PSMB1, PSMB2, PSMB4, PSMC1, PSMC2, PSMC3, PSMC4, PSMC5, PSMC6, PSMD1, PSMD11, PSMD12, PSMD13, PSMD2, PSMD3, PSMD4, PSMD5, PSMD6, PSMD9, PSME3, PSPC1, PTBP1, PTBP3, PTCD1,
PTCD3, PTGES3, PTGS2, PTK2B, PTPN11, PTPN23, PTRH1, PTRH2, PUF60, PUM1, PUM3, PURA, PURB, PUS1, PUS7, PUS7L, PWP1, PWP2, PYCR1, PYCR3, PYGB, PYGL, PYM1, QARS, QKI,
R3HCC1, RAB10, RAB11FIP5, RAB1A, RAB23, RAB35, RAB7A, RAB8B, RABAC1, RAC1, RAC2, RAC3, RACGAP1, RACK1, RAD21, RAD50, RAE1, RAI14, RALY, RALYL, RAMAC, RAN, RANBP1, RANBP2, RANBP6,
RANGAP1, RAP1B, RAP2B, RAP2C, RARS1, RARS2, RASAL3, RAVER1, RBBP4, RBBP7, RBFOX2, RBM10, RBM12, RBM14, RBM15, RBM17, RBM19, RBM22, RBM25, RBM26, RBM27, RBM28, RBM3, RBM34, RBM39,
RBM4, RBM42, RBM43, RBM47, RBM4B, RBM7, RBM8A, RBMS1, RBMX, RBMXL1, RBMXL2, RCBTB1, RCC1, RCC2, RCN2, RECQL, RECQL4, RELB, REPIN1, RER1, RFC1, RFC2, RFC3, RFC4, RFC5,
RIBC2, RIMS2, RMDN3, RNASE3, RNASEH1, RNF2, RNMT, RNPC3, RNPS1, RO60, RPA1, RPA2, RPA3, RPF2, RPL10, RPL10A, RPL10L, RPL11, RPL12, RPL13, RPL13A, RPL13AP3, RPL14, RPL15, RPL17,
RPL18, RPL18A, RPL19, RPL21, RPL22, RPL23, RPL23A, RPL24, RPL26, RPL26L1, RPL27, RPL27A, RPL28, RPL29, RPL3, RPL30, RPL31, RPL32, RPL34, RPL35, RPL35A, RPL36, RPL36A, RPL36AL, RPL37,
RPL37A, RPL38, RPL3L, RPL4, RPL5, RPL6, RPL7, RPL7A, RPL8, RPLP0, RPLP0P6, RPLP1, RPLP2, RPN1, RPN2, RPP30, RPP38, RPRD1A, RPS10, RPS12, RPS13, RPS14, RPS15, RPS15A, RPS16,
RPS17, RPS18, RPS19, RPS19BP1, RPS2, RPS20, RPS21, RPS23, RPS24, RPS25, RPS26, RPS27, RPS27A, RPS27L, RPS28, RPS29, RPS3, RPS3A, RPS4X, RPS4Y1, RPS4Y2, RPS5, RPS6, RPS6KA1, RPS6KA3,
RPS6KA4, RPS6KA6, RPS7, RPS8, RPS9, RPSA, RPTN, RPUSD2, RPUSD3, RRBP1, RRP1, RRP12, RRP1B, RRS1, RSL1D1, RTCA, RTCB, RTRAF, RUVBL1, RUVBL2, RXRB, S100A10, S100A2, S100A6, S100A7,
S100A8, S100A9, SACK1D, SACK1H, SAFB2, SAMHD1, SAP18, SAR1B, SARS1, SART1, SART3, SATB1, SCAF1, SCAF11, SCAF4, SCAP, SCIN, SCN1A, SCRIB, SDAD1, SDCBP, SDHA, SDHB, SEC11A, SEC11C,
SEC16A, SEC22B, SEC23A, SEC23B, SEC24B, SEC24C, SEC31A, SEC31B, SEMG2, SENP3, SEPTIN2, SEPTIN7, SEPTIN9, SERBP1, SERPINB12, SERPINB3, SERPINE1, SERPINH1, SERTAD4, SET, SF1, SF3A1, SF3A2, SF3A3, SF3B1,
SF3B2, SF3B3, SF3B4, SF3B5, SFPQ, SFXN1, SGO2, SGPL1, SHC1, SHMT2, SHROOM3, SIK2, SIK3, SIN3A, SIPA1L2, SKA1, SKA2, SKA3, SKIC3, SKIC8, SLC1A3, SLC25A1, SLC25A11, SLC25A22, SLC25A3,
SLC25A4, SLC25A5, SLC25A6, SLC27A2, SLC2A1, SLC3A2, SLC7A6, SLFN5, SLIRP, SLTM, SLX9, SMAD6, SMAP1, SMARCA4, SMARCA5, SMARCAL1, SMARCB1, SMARCC1, SMARCC2, SMC1A, SMC2, SMC3, SMC4, SMCHD1, SMN2,
SMTN, SMU1, SMURF1, SMURF2, SNAP29, SND1, SNRNP200, SNRNP27, SNRNP35, SNRNP40, SNRNP70, SNRPA, SNRPA1, SNRPB, SNRPB2, SNRPC, SNRPD1, SNRPD2, SNRPD3, SNRPE, SNRPF, SNRPG, SNU13, SNW1, SNX3,
SON, SOS1, SOX15, SOX9, SPATS2L, SPCS1, SPCS2, SPCS3, SPECC1, SPECC1L, SPG7, SPI1, SPOUT1, SPR, SPRR1B, SPTAN1, SPTBN1, SPTBN2, SPTLC1, SQSTM1, SREK1, SRI, SRM, SRP14, SRP19,
SRP9, SRPK1, SRPRA, SRPRB, SRRM1, SRRM2, SRRT, SRSF1, SRSF10, SRSF11, SRSF12, SRSF2, SRSF3, SRSF4, SRSF5, SRSF6, SRSF7, SRSF8, SRSF9, SSB, SSBP1, SSR1, SSR4, SSRP1, STAT5B,
STAU1, STBD1, STIP1, STK10, STK3, STK31, STK33, STK4, STMN1, STOM, STON2, STRAP, STRBP, SUB1, SUGP2, SUMO1, SUMO3, SUPT16H, SUPT4H1, SUPT5H, SUPV3L1, SURF4, SURF6, SVIL, SYCP2,
SYK, SYMPK, SYNCRIP, SYNE1, SYNGAP1, SYNPO, TAF15, TAGLN2, TANK, TAOK2, TARDBP, TARS1, TARS2, TBC1D15, TBC1D2B, TBK1, TBKBP1, TBL2, TCEAL1, TCEANC2, TCERG1, TCOF1, TCP1, TDP1, TDRD5,
TECR, TERF2, TEX10, TF, TFAM, TFB2M, TFCP2, TFG, TFPI, TGM1, TGM3, THAP11, THBS1, THOC1, THOC2, THOC6, THRAP3, THUMPD1, THYN1, TIA1, TIAL1, TICAM2, TIMM13, TIMM44, TJP1,
TJP2, TKT, TMC1, TMED1, TMED10, TMED2, TMED7, TMED9, TMEM109, TMEM160, TMEM214, TMOD3, TMPO, TMX1, TNIK, TNK1, TNK2, TNKS, TNPO1, TNPO2, TNRC6B, TNRC6C, TOE1, TOGARAM1, TOMM34,
TOP1, TOP2A, TOP3A, TOPBP1, TOR1AIP1, TOX4, TP53, TP53BP1, TPI1, TPM1, TPM2, TPM3, TPM4, TPR, TRA2A, TRA2B, TRAF6, TRAP1, TRIM11, TRIM21, TRIM24, TRIM25, TRIM28, TRIM29, TRIM33,
TRIM45, TRIM56, TRIP11, TRMT112, TRMT2A, TRMT6, TRMT61A, TRMT61B, TSLIG2, TSLIG3A, TSLIG3B, TSLIG3C, TSN, TSR1, TSR2, TTBK2, TTC21B, TTC9C, TTLL12, TTN, TUBA1A, TUBA1B, TUBA1C, TUBA3C, TUBA4A,
TUBA8, TUBB, TUBB1, TUBB2A, TUBB3, TUBB4B, TUBB6, TUBG1, TUFM, TUT4, TXN, TYMS, U2AF1, U2AF2, U2SURP, UACA, UBA5, UBA52, UBAP2L, UBB, UBC, UBE2L3, UBE2M, UBE2NL, UBE2O,
UBE3C, UBL4A, UBL5, UBN1, UBR3, UBR4, UBR5, UCK2, UFL1, UGDH, UHRF1, ULK3, UNC80, UPF1, UPF2, USP10, USP11, USP34, USP39, USP7, USP9X, UTP14A, UTP18, UTP23, UTP3,
UTRN, VAMP8, VAPA, VARS1, VARS2, VASP, VAT1, VAV2, VAV3, VCAM1, VCL, VCP, VDAC1, VDAC2, VHL, VIM, VMAC, VPS35, VPS41, VPS45, VPS4A, VSIG8, VTA1, VTN, WASF1,
WASF2, WBP2, WBP4, WDR1, WDR18, WDR36, WDR41, WDR48, WDR5, WDR6, WDR62, WDR77, WNK4, WRAP73, WWP1, WWP2, XAB2, XPA, XPO1, XPO5, XRCC1, XRCC5, XRCC6, XRN2, YAE1,
YARS1, YARS2, YBEY, YBX1, YBX3, YES1, YIPF1, YKT6, YME1L1, YTHDC1, YTHDF1, YTHDF2, YTHDF3, YWHAB, YWHAE, YWHAG, YWHAH, YWHAQ, YWHAZ, ZBTB1, ZC2HC1A, ZC3H11A, ZC3H13, ZC3H14, ZC3H15,
ZC3H18, ZC3H4, ZC3HAV1, ZCCHC3, ZCCHC8, ZFP91, ZFR, ZMAT5, ZNF326, ZNF346, ZNF512B, ZNF638, ZNF768, ZNF787, ZNFX1, ZNHIT3, ZRANB2, ZSWIM9, ZYX

Gene set: RPS11
ribosomal protein S11. Ribosomes, the organelles that catalyze protein synthesis, consist of a small 40S subunit and a large 60S subunit. Together these subunits are composed of 4 RNA species and approximately 80 structurally distinct proteins. This gene encodes a member of the S17P family of ribosomal proteins that is a component of the 40S subunit. This gene is co-transcribed with the small nucleolar RNA gene U35B, which is located in the third intron. As is typical for genes encoding ribosomal proteins, there are multiple processed pseudogenes of this gene dispersed throughout the genome. [provided by RefSeq, Jul 2012] (NCBI Entrez Gene Database, 6205)
Link: http://www.ncbi.nlm.nih.gov/gene/6205
